# regulation of nuclear migration along microtubule

Organism: Rattus norvegicus
Source: Gene Ontology annotations
Aspect: biological process
Evidence codes: IEA electronic annotation; ISO sequence orthology

Any process that modulates the frequency, rate or extent of nuclear migration along microtubule.

Genes annotated directly (1):
- Trim58 (tripartite motif-containing 58): involved in, IEA; ISO

Identifier: GO:1902838
Synonyms: regulation of microtubule cytoskeleton-dependent nuclear positioning; regulation of microtubule cytoskeleton-dependent nucleus positioning; regulation of microtubule-dependent nuclear positioning; regulation of microtubule-dependent nucleus positioning; regulation of microtubule-mediated nuclear migration; regulation of nuclear migration, microtubule-mediated
Parent terms: is a regulation of organelle transport along microtubule
Regulates: regulates nuclear migration along microtubule
